Organism: Schizosaccharomyces pombe
Source: PomBase single-locus phenotype annotations

Genes whose perturbation gives this phenotype (10):
- alp13 (Clr6 histone deacetylase complex, chromodomain subunit Alp13/Eaf3): alp13delta (deletion, Western blot assay) PMID:12773392; alp13delta (deletion, Western blot assay) PMID:17450151; alp13delta (deletion, Western blot assay) PMID:23032292
- clr6 (class 1 histone deacetylase Clr6): clr6-1 (amino_acid_mutation, Not assayed or wild type, Western blot assay) PMID:12193658; clr6-1 (amino_acid_mutation, Not assayed or wild type, Western blot assay) PMID:17450151; clr6-1 (amino_acid_mutation, Not assayed or wild type, Chromatin immunoprecipitation experiment) PMID:16079916; 3 more
- cph1 (Clr6 histone deacetylase-associated PHD protein-1 Cph1): cph1delta (deletion, Western blot assay) PMID:17450151
- epe1 (Jmjc domain-containing protein Epe1): epe1+ (wild_type, Overexpression, Chromatin immunoprecipitation experiment) PMID:12773576
- hos2 (class 1 histone deacetylase Hos2): hos2delta (deletion, Chromatin immunoprecipitation experiment) PMID:16079916
- png2 (chromatin modification family protein Png2): png2delta (deletion, Western blot assay) PMID:17450151
- prw1 (histone chaperone, Clr6 and Rpd3L complex subunit Prw1): prw1delta (deletion, Western blot assay) PMID:12773392
- pst2 (Clr6 histone deacetylase complex subunit Pst2): pst2delta (deletion, Western blot assay) PMID:12773392
- set2 (histone lysine H3-K36 methyltransferase Set2): set2delta (deletion, Western blot assay) PMID:23032292
- sir2 (histone deacetylase, Sirtuin family, NAD-dependent Sir2): sir2delta (deletion, Chromatin immunoprecipitation experiment) PMID:16079916

Further genes annotated to more specific terms (24):
dpb3 rpb2 SPOM_SPAC4H3.06 hrp3 asf1 dcr1 clr3 rap1 clr1 fft3 swi6 nts1 pcr1 seb1 hip1 tor1 mit1 clr4 chp2 clr2 pst1 cay1 atf1 spt6

Phenotype: increased histone H3-K9 acetylation during vegetative growth
A cellular process phenotype observed in the vegetative growth phase of the life cycle in which acetylation of lysine at position 9 of histone H3 occurs to a greater extent than normal.
Identifier: FYPO:0000892
Synonyms: increased histone H3K9 acetylation during vegetative growth
Parent terms: is a increased histone acetylation during vegetative growth
Child terms with annotated genes: increased histone H3-K9 acetylation at centromere during vegetative growth (10); increased histone H3-K9 acetylation at telomere during vegetative growth (1); increased histone H3-K9 acetylation at protein coding gene during vegetative growth (6); increased histone H3-K9 acetylation at subtelomere during vegetative growth (3); increased histone H3-K9 acetylation at silent mating-type cassette during vegetative growth (5); increased histone H3-K9 acetylation at centromere inner repeat during vegetative growth (8); increased histone H3-K9 acetylation at centromere outer repeat during vegetative growth (7); increased histone H3-K9 acetylation at rDNA during vegetative growth (1); increased histone H3-K9 acetylation at promoter during vegetative growth (1)
